Myoepithelioma
Homo sapiens, Enrichr library Jensen DISEASES

Set type: genes associated with a disease
Resource: http://diseases.jensenlab.org/

Genes (11):
- CALD1 (caldesmon 1)
- CD34 (CD34 molecule)
- EWSR1 (EWS RNA binding protein 1)
- GFAP (glial fibrillary acidic protein)
- KRT14 (keratin 14)
- MME (membrane metalloendopeptidase)
- NR4A3 (nuclear receptor subfamily 4 group A member 3)
- PBX1 (PBX homeobox 1)
- PLAG1 (PLAG1 zinc finger)
- SMARCB1 (SWI/SNF related BAF chromatin remodeling complex subunit B1)
- ZNF444 (zinc finger protein 444)
